Dasatinib
Homo sapiens, Enrichr library MAGMA Drugs and Diseases

Set type: genes mapped to variants associated with a trait
Resource: https://github.com/nybell/drugsets/tree/main/DATA/GENESETS

Genes (74):
ABCG2, ABI1, ABL1, ABL2, ACVR1, APC, AR, ARID1A, AURKB, AXL, BCR, BLK, BRAF, BTK, CBL, CDC42BPA, CRKL, CSF1R, CSF3R, DDR2, DYRK3, EGFR, EPHA2, ERBB2, ERBB4,
FES, FGFR1, FGFR3, FGR, FRK, FYN, GMNN, HCK, HRAS, IDH1, IDH2, IRAK4, JAK2, KDR, KIT, KRAS, LCK, LIMK1, LYN, MAP2K1, MAP2K2, MAP3K10, MAP3K20, MAP4K5, MAPK14,
MET, MINK1, NF1, PDGFRA, PDGFRB, PIK3CA, PKN2, PLK4, PPARD, PTK6, SIK1, SIK2, SIK3, SLK, SMAD3, SRC, SRMS, STAT5B, SYK, TAOK1, TEC, TNK2, TP53, YES1
